Disease: dyskeratosis congenita
Species: Mus musculus
Database: Rat Genome Database disease ontology annotations
Description: A skin disease characterized by cutaneous pigmentation, premature graying, dystrophy of the nails, leukoplakia of the oral mucosa, continuous lacrimation due to atresia of the lacrimal ducts, often thrombocytopenia, anemia, testicular atrophy in the male carriers and predisposition to cancer.
Identifier: DOID:2729
Parent terms: is a digenic disease; is a Skin Abnormalities; is a Genetic Skin Diseases
Child terms with annotated genes: digenic dyskeratosis congenita (1); X-linked dyskeratosis congenita (5); Autosomal Dominant Dyskeratosis Congenita (6); Autosomal Recessive Dyskeratosis Congenita (14)
Evidence codes: IAGP association of genotype and phenotype; IMP mutant phenotype; ISO sequence orthology

Genes annotated directly (16):
- Ctc1 (CTS telomere maintenance complex component 1): ISO from ClinVar PMID:16199547
- Dkc1 (dyskeratosis congenita 1, dyskerin): IAGP from MouseDO; IMP PMID:12522253; ISO from OMIM; 6 more
- Gar1 (GAR1 ribonucleoprotein): ISO from CTD PMID:22299032
- Nhp2 (NHP2 ribonucleoprotein): ISO from ClinVar PMID:16199547
- Nop10 (NOP10 ribonucleoprotein): ISO from ClinVar
- Npm1 (nucleophosmin 1): ISO from ClinVar PMID:15659725; ISO from CTD PMID:31570891
- Parn (poly(A)-specific ribonuclease (deadenylation nuclease)): ISO from ClinVar PMID:16199547
- Pot1a (protection of telomeres 1A): ISO from ClinVar PMID:25741868
- Ten1 (TEN1 telomerase capping complex subunit): IAGP from MouseDO
- Terc (telomerase RNA component): ISO from ClinVar PMID:11574891; ISO from CTD PMID:17785587
- Tert (telomerase reverse transcriptase): ISO from ClinVar PMID:15814878; ISO from CTD PMID:16247010
- Tinf2 (Terf1 (TRF1)-interacting nuclear factor 2): IAGP from MouseDO; ISO from ClinVar PMID:16199547; ISO from CTD PMID:18252230
- Trp53 (transformation related protein 53): IAGP from MouseDO
- Tyms (thymidylate synthase): ISO from ClinVar PMID:25741868
- Wrap53 (WD repeat containing, antisense to Trp53): ISO from ClinVar PMID:25741868
- Zcchc8 (zinc finger, CCHC domain containing 8): ISO from ClinVar PMID:25741868

Further genes annotated to more specific terms (10):
Acd, Dclre1b, Dtna, Inpp4a, Jup, Ldb3, Pkp2, Rtel1, Scn5a, Tnxb
